Organism: Mus musculus
Source: MSigDB 2026.2.Mm, GO biological process

Members (6):
Calca, Calcb, Calcr, Calcrl, Ramp1, Scn11a

Gene set: GOBP_CALCITONIN_GENE_RELATED_PEPTIDE_RECEPTOR_SIGNALING_PATHWAY
calcitonin gene-related peptide receptor signaling pathway
Exact source: GO:1990408
